PMC10565042__F3
Homo sapiens, Harmonizome dataset PFOCR Pathway Figure Associations 2024

Wnt signaling pathway-related ncRNAs in the regulation of invasion and migration in prostate cancer (Pathway Figure Optical Character Recognition, )

Study: PMC10565042
Link: https://pfocr.wikipathways.org/figures/PMC10565042__F3.html
Set type: pathway
Association: protein-pathway associations extracted from figures in published literature
Measurement: association by literature curation

Genes (18):
- NKD1 (NKD inhibitor of Wnt signaling pathway 1)
- TUG1 (taurine up-regulated 1)
- LGR4 (leucine rich repeat containing G protein-coupled receptor 4)
- SFRP1 (secreted frizzled related protein 1)
- TLE3 (TLE family member 3, transcriptional corepressor)
- APC (APC regulator of Wnt signaling pathway)
- CD44 (CD44 molecule (IN blood group))
- FZD5 (frizzled class receptor 5)
- EZH2 (enhancer of zeste 2 polycomb repressive complex 2 subunit)
- HMGB3 (high mobility group box 3)
- SLC39A7 (solute carrier family 39 member 7)
- DIXDC1 (DIX domain containing 1)
- SOX30 (SRY-box transcription factor 30)
- TCF7L2 (transcription factor 7 like 2)
- NDRG2 (NDRG family member 2)
- RAC1 (Rac family small GTPase 1)
- CTNNB1 (catenin beta 1)
- FZD2 (frizzled class receptor 2)
